Organism: Homo sapiens
Source: HGNC gene groups

Members (18):
- KPNA1 (karyopherin subunit alpha 1)
- KPNA3 (karyopherin subunit alpha 3)
- KPNA6 (karyopherin subunit alpha 6)
- IPO4 (importin 4)
- TNPO1 (transportin 1)
- KPNB1 (karyopherin subunit beta 1)
- IPO5 (importin 5)
- IPO8 (importin 8)
- IPO13 (importin 13)
- KPNA2 (karyopherin subunit alpha 2)
- KPNA4 (karyopherin subunit alpha 4)
- IPO11 (importin 11)
- KPNA7 (karyopherin subunit alpha 7)
- TNPO2 (transportin 2)
- IPO9 (importin 9)
- IPO7 (importin 7)
- KPNA5 (karyopherin subunit alpha 5)
- TNPO3 (transportin 3)

Gene group: Importins (IPO)
Importin is a type of protein that moves other protein molecules into the nucleus by binding to a specific recognition sequence, called the nuclear localization signal (NLS). Importin is classified as a karyopherin.   Importin has two subunits, importin alpha and importin beta. Members of the importin-beta family can bind and transport cargo by themselves, or can form heterodimers with importin-alpha.
Identifier: HGNC group 596
